# vinculin binding

Organism: Homo sapiens
Source: Harmonizome dataset GO Molecular Function Annotations 2023
Set type: molecular function
Association: gene-molecular function associations from curated gene annotations
Measurement: association by literature curation

Interacting selectively and non-covalently with vinculin, a protein found in muscle, fibroblasts, and epithelial cells that binds actin and appears to mediate attachment of actin filaments to integral proteins of the plasma membrane. (Gene Ontology, GO_0017166)

Genes (11):
- ACTN1 (actinin alpha 1)
- CORO2B (coronin 2B)
- CTNNA1 (catenin alpha 1)
- DAG1 (dystroglycan 1)
- DMD (dystrophin)
- PXN (paxillin)
- RTCB (RNA 2',3'-cyclic phosphate and 5'-OH ligase)
- SORBS3 (sorbin and SH3 domain containing 3)
- SYNM (synemin)
- TLN1 (talin 1)
- UTRN (utrophin)

Link: http://amigo.geneontology.org/amigo/term/GO:0017166
